Set: PMC2722767__F3
Species: Homo sapiens
Database: Harmonizome dataset PFOCR Pathway Figure Associations 2024
Description: Application of SysPTM tools (Pathway Figure Optical Character Recognition, )
Study: PMC2722767
Link: https://pfocr.wikipathways.org/figures/PMC2722767__F3.html
Set type: pathway
Association: protein-pathway associations extracted from figures in published literature
Measurement: association by literature curation

Genes (10):
- APC (APC regulator of Wnt signaling pathway)
- CER1 (cerberus 1, DAN family BMP antagonist)
- CTNNB1 (catenin beta 1)
- NLK (nemo like kinase)
- PROC (protein C, inactivator of coagulation factors Va and VIIIa)
- RHOA (ras homolog family member A)
- ROCK2 (Rho associated coiled-coil containing protein kinase 2)
- SMAD3 (SMAD family member 3)
- SMAD4 (SMAD family member 4)
- WNT11 (Wnt family member 11)
